GO term: defense response to symbiont
Species: Homo sapiens
Database: Gene Ontology annotations
Description: Reactions triggered in response to the presence of a symbiont that act to protect or prevent damage to the host.
Identifier: GO:0140546
Parent terms: is a defense response to other organism
Child terms with annotated genes: antimicrobial humoral response (178); innate immune response (580); clearance of foreign intracellular nucleic acids (6)
Aspect: biological process
Further genes annotated only to more specific terms: 686
Evidence codes: IEA electronic annotation; TAS traceable author statement

Genes annotated directly (4):
- APOBEC3C (apolipoprotein B mRNA editing enzyme catalytic subunit 3C): involved in, IEA
- APOBEC3G (apolipoprotein B mRNA editing enzyme catalytic subunit 3G): involved in, IEA
- GBP1 (guanylate binding protein 1): involved in, TAS
- JAK2 (Janus kinase 2): involved in, IEA
